microRNA set: mir-3578
Organism: Rattus norvegicus
Source: miEAA, miRBase Family precursor

microRNAs (3):
rno-mir-3576, rno-mir-3592, rno-mir-3578
